Set: MP_WEAKNESS
Species: Mus musculus
Database: MSigDB 2026.2.Mm, Mammalian Phenotype Ontology
Description: state of being infirm or less strong than normal
Exact source: MP:0000746

Members (98):
Arhgdia, Rps9, Chrne, Btd, Rap1gds1, Galc, Sp9, Dbi, Kif14, Mecom, Tor1a, Tk2, Nova1, Plaa, Pura, Atp2b1, Arx, Maf, Prepl, Gal3st1, Gan, Ctsd, Th, Fgf14, Myt1l,
Sall3, Shank3, Mcoln1, Col1a1, Bcat2, Gabbr1, Tpp1, Akna, Kcnb2, Cntnap1, Hsd11b2, Cntn1, Fancd2, Sod2, Gnas, Hoxc13, Syngap1, Slc30a5, Kcnj10, Cycs, Itpr1, Pi4k2a, Trak1, Egr2, Ccr10,
Mir205, Snrpn, Slc12a6, Mettl3, Zmpste24, Lhx6, Gbe1, Dab1, Ndrg1, Mpz, Rab18, Ache, Unc13a, Edn2, Trim32, Chsy1, Tph2, Mad2l2, Cdk5, Cdon, Slc12a2, Alpl, Fam83h, Wasf1, Usp14,
Grm1, Kel, Cacna1a, Smap1, Syne1, Mocs2, Dhcr7, Trp63, Sema3a, Synj1, Ilf3, Dst, Unc79, Cisd2, Rps2, Araf, Tusc2, Pex1, Tns1, Akt1, Dock3, Slc17a5, Col4a1
